H9
Homo sapiens, Harmonizome dataset Sanger Dependency Map Cancer Cell Line Proteomics

Link: https://cellmodelpassports.sanger.ac.uk/passports/SIDM01251
Set type: cell line
Association: gene-cell line associations by differential expression of genes across cell lines
Measurement: protein expression by mass spectrometry

Higher abundance (100):
- BEND3 (BEN domain containing 3)
- RAB8B (RAB8B, member RAS oncogene family)
- PFN1 (profilin 1)
- CNBP (CCHC-type zinc finger nucleic acid binding protein)
- STK26 (serine/threonine kinase 26)
- STAT3 (signal transducer and activator of transcription 3)
- RBM3 (RNA binding motif protein 3)
- SLFN5 (schlafen family member 5)
- GEMIN8 (gem nuclear organelle associated protein 8)
- VPS4B (vacuolar protein sorting 4 homolog B)
- KIAA1143 (KIAA1143)
- HPRT1 (hypoxanthine phosphoribosyltransferase 1)
- PPIL4 (peptidylprolyl isomerase like 4)
- DNAJC2 (DnaJ heat shock protein family (Hsp40) member C2)
- CDC42 (cell division cycle 42)
- CASP6 (caspase 6)
- RGS10 (regulator of G protein signaling 10)
- ECHDC1 (ethylmalonyl-CoA decarboxylase 1)
- HSP90AB1 (heat shock protein 90 alpha family class B member 1)
- SH3KBP1 (SH3 domain containing kinase binding protein 1)
- SUPT5H (SPT5 homolog, DSIF elongation factor subunit)
- PTGS1 (prostaglandin-endoperoxide synthase 1)
- PAK2 (p21 (RAC1) activated kinase 2)
- ADAT2 (adenosine deaminase tRNA specific 2)
- NOB1 (NIN1 (RPN12) binding protein 1 homolog)
- VASP (vasodilator stimulated phosphoprotein)
- DNMT1 (DNA methyltransferase 1)
- REPS1 (RALBP1 associated Eps domain containing 1)
- COTL1 (coactosin like F-actin binding protein 1)
- SMPD1 (sphingomyelin phosphodiesterase 1)
- TIPRL (TOR signaling pathway regulator)
- UNC119 (unc-119 lipid binding chaperone)
- HSP90AB2P (heat shock protein 90 alpha family class B member 2, pseudogene)
- RPP14 (ribonuclease P/MRP subunit p14)
- UBE2L6 (ubiquitin conjugating enzyme E2 L6)
- MCMBP (minichromosome maintenance complex binding protein)
- CSRP1 (cysteine and glycine rich protein 1)
- PDCL3 (phosducin like 3)
- MCM2 (minichromosome maintenance complex component 2)
- MCM4 (minichromosome maintenance complex component 4)
- PCNA (proliferating cell nuclear antigen)
- RFC1 (replication factor C subunit 1)
- AHSA1 (activator of HSP90 ATPase activity 1)
- BUD31 (BUD31 spliceosome associated protein)
- CSK (C-terminal Src kinase)
- AIP (AHR interacting HSP90 co-chaperone)
- RNF126 (ring finger protein 126)
- KDM4B (lysine demethylase 4B)
- SFXN3 (sideroflexin 3)
- VWA8 (von Willebrand factor A domain containing 8)
- PDCD2 (programmed cell death 2)
- RFC2 (replication factor C subunit 2)
- LRCH4 (leucine rich repeats and calponin homology domain containing 4)
- BACC1 (BPTF associated chromatin complex component 1)
- RFC4 (replication factor C subunit 4)
- HSP90AB4P (heat shock protein 90 alpha family class B member 4, pseudogene)
- UGP2 (UDP-glucose pyrophosphorylase 2)
- HSPA14 (heat shock protein family A (Hsp70) member 14)
- PPP1R11 (protein phosphatase 1 regulatory inhibitor subunit 11)
- BCL2L11 (BCL2 like 11)
- DOHH (deoxyhypusine hydroxylase)
- PPM1D (protein phosphatase, Mg2+/Mn2+ dependent 1D)
- MCM3 (minichromosome maintenance complex component 3)
- ARHGAP15 (Rho GTPase activating protein 15)
- PSMF1 (proteasome inhibitor subunit 1)
- HSPA8 (heat shock protein family A (Hsp70) member 8)
- C9orf78 (chromosome 9 open reading frame 78)
- NAPA (NSF attachment protein alpha)
- CLIP2 (CAP-Gly domain containing linker protein 2)
- RANGRF (RAN guanine nucleotide release factor)
- CDK5R2 (cyclin dependent kinase 5 regulatory subunit 2)
- GLOD4 (glyoxalase domain containing 4)
- NIBAN2 (niban apoptosis regulator 2)
- FNBP1 (formin binding protein 1)
- VTA1 (vesicle trafficking 1)
- SSNA1 (SS nuclear autoantigen 1)
- CTH (cystathionine gamma-lyase)
- RAI14 (retinoic acid induced 14)
- CORO1A (coronin 1A)
- TMSB4X (thymosin beta 4 X-linked)
- TNS4 (tensin 4)
- TES (testin LIM domain protein)
- TAF15 (TATA-box binding protein associated factor 15)
- PCMT1 (protein-L-isoaspartate (D-aspartate) O-methyltransferase)
- UCK2 (uridine-cytidine kinase 2)
- BCL2L1 (BCL2 like 1)
- CASP3 (caspase 3)
- COPD2
- LTV1 (LTV1 ribosome biogenesis factor)
- C3 (complement C3)
- EGLN1 (egl-9 family hypoxia inducible factor 1)
- HNRNPF (heterogeneous nuclear ribonucleoprotein F)
- ABRACL (ABRA C-terminal like)
- SMC4 (structural maintenance of chromosomes 4)
- NHERF1 (NHERF family PDZ scaffold protein 1)
- PPP6R1 (protein phosphatase 6 regulatory subunit 1)
- NUP43 (nucleoporin 43)
- PPIH (peptidylprolyl isomerase H)
- NECAP2 (NECAP endocytosis associated 2)
- LIG1 (DNA ligase 1)

Lower abundance (96):
- ALG1 (ALG1 chitobiosyldiphosphodolichol beta-mannosyltransferase)
- LRRC1 (leucine rich repeat containing 1)
- STAT6 (signal transducer and activator of transcription 6)
- BCKDHB (branched chain keto acid dehydrogenase E1 subunit beta)
- PLXNB2 (plexin B2)
- LEMD3 (LEM domain containing 3)
- SUN1 (Sad1 and UNC84 domain containing 1)
- NDUFS3 (NADH:ubiquinone oxidoreductase core subunit S3)
- MRPL4 (mitochondrial ribosomal protein L4)
- MRPL2 (mitochondrial ribosomal protein L2)
- MRPL3 (mitochondrial ribosomal protein L3)
- YPEL5 (yippee like 5)
- SCFD1 (sec1 family domain containing 1)
- TAS2R13 (taste 2 receptor member 13)
- OS9 (OS9 endoplasmic reticulum lectin)
- HTATIP2 (HIV-1 Tat interactive protein 2)
- CPD (carboxypeptidase D)
- NDUFAF3 (NADH:ubiquinone oxidoreductase complex assembly factor 3)
- RPGRIP1L (RPGRIP1 like)
- AP1G1 (adaptor related protein complex 1 subunit gamma 1)
- IFRD2 (interferon related developmental regulator 2)
- MRPL44 (mitochondrial ribosomal protein L44)
- OGDHL (oxoglutarate dehydrogenase L)
- RSF1 (remodeling and spacing factor 1)
- MRPL21 (mitochondrial ribosomal protein L21)
- LCOR (ligand dependent nuclear receptor corepressor)
- IKBKB (inhibitor of nuclear factor kappa B kinase subunit beta)
- RHOT2 (ras homolog family member T2)
- FOXRED1 (FAD dependent oxidoreductase domain containing 1)
- COLGALT1 (collagen beta(1-O)galactosyltransferase 1)
- DPM3 (dolichyl-phosphate mannosyltransferase subunit 3, regulatory)
- TST (thiosulfate sulfurtransferase)
- COQ6 (coenzyme Q6, monooxygenase)
- VPS45 (vacuolar protein sorting 45 homolog)
- CYB5R1 (cytochrome b5 reductase 1)
- ACSS2 (acyl-CoA synthetase short chain family member 2)
- NUCB1 (nucleobindin 1)
- ATP13A1 (ATPase 13A1)
- SPRY4 (sprouty RTK signaling antagonist 4)
- PALS1 (protein associated with LIN7 1, MAGUK p55 family member)
- APOOL (apolipoprotein O like)
- NYX (nyctalopin)
- POLE (DNA polymerase epsilon, catalytic subunit)
- YIPF4 (Yip1 domain family member 4)
- STX5 (syntaxin 5)
- ADAM9 (ADAM metallopeptidase domain 9)
- TMEM11 (transmembrane protein 11)
- WIPI2 (WD repeat domain, phosphoinositide interacting 2)
- PRDX3 (peroxiredoxin 3)
- JCAD (junctional cadherin 5 associated)
- MYDGF (myeloid derived growth factor)
- APPL2 (adaptor protein, phosphotyrosine interacting with PH domain and leucine zipper 2)
- MGAT1 (alpha-1,3-mannosyl-glycoprotein 2-beta-N-acetylglucosaminyltransferase)
- NARS2 (asparaginyl-tRNA synthetase 2, mitochondrial)
- NBAS (NBAS subunit of NRZ tethering complex)
- SCO2 (synthesis of cytochrome C oxidase 2)
- MRPL51 (mitochondrial ribosomal protein L51)
- KIF3B (kinesin family member 3B)
- PRRC1 (proline rich coiled-coil 1)
- VIS1 (viral integration site 1)
- WIZ (WIZ zinc finger)
- ATP6V0D1 (ATPase H+ transporting V0 subunit d1)
- ARHGAP12 (Rho GTPase activating protein 12)
- C2CD5 (C2 calcium dependent domain containing 5)
- TNPO2 (transportin 2)
- WAPL (WAPL cohesin release factor)
- CMC1 (C-X9-C motif containing 1)
- GOLGA4 (golgin A4)
- OR7E7P (olfactory receptor family 7 subfamily E member 7 pseudogene)
- SPNS1 (SPNS lysolipid transporter 1, lysophospholipid)
- FKBP2 (FKBP prolyl isomerase 2)
- HACL2 (2-hydroxyacyl-CoA lyase 2)
- CLCC1 (chloride channel CLIC like 1)
- SUGP2 (SURP and G-patch domain containing 2)
- L3HYPDH (trans-L-3-hydroxyproline dehydratase)
- ERGIC3 (ERGIC and golgi 3)
- EI24 (EI24 autophagy associated transmembrane protein)
- PHIP (PHIP subunit of CUL4-Ring ligase complex)
- MRPL37 (mitochondrial ribosomal protein L37)
- ACP6 (acid phosphatase 6, lysophosphatidic)
- MRPS11 (mitochondrial ribosomal protein S11)
- TCF25 (TCF25 ribosome quality control complex subunit)
- POGLUT1 (protein O-glucosyltransferase 1)
- COQ9 (coenzyme Q9)
- NOP9 (NOP9 nucleolar protein)
- ERGIC1 (endoplasmic reticulum-golgi intermediate compartment 1)
- NECAP1 (NECAP endocytosis associated 1)
- DNAJC5 (DnaJ heat shock protein family (Hsp40) member C5)
- SDF4 (stromal cell derived factor 4)
- PLEKHO2 (pleckstrin homology domain containing O2)
- VEZF1 (vascular endothelial zinc finger 1)
- MTND2P3 (MT-ND2 pseudogene 3)
- FCHO1 (FCH and mu domain containing endocytic adaptor 1)
- MRPS10 (mitochondrial ribosomal protein S10)
- RAB2A (RAB2A, member RAS oncogene family)
- CORO1B (coronin 1B)
